Organism: Saccharomyces cerevisiae S288C
Source: Saccharomyces Genome Database phenotype annotations

Genes whose perturbation gives this phenotype (1):
- FAA4 (long-chain fatty acid-CoA ligase FAA4): null, classical genetics, C16:0-CoA levels are elevated 2-fold over wild type PMID:11477098

Phenotype: chemical compound accumulation: abnormal (acyl-CoA)
Parent terms: is a chemical compound accumulation: abnormal
